trunk (part 2 of 2)
Danio rerio, Alliance of Genome Resources curated wild-type expression

Organism subdivision which is the part of the body posterior to the head and anterior to the post-vent region.

Identifier: ZFA:0001115
Parent terms: is a anatomical entity; is a organism subdivision
Child terms with annotated genes: somite (1579); precaudal vertebra (2); coelom (1); trunk vasculature (408)
Aspect: zebrafish anatomy
Further genes annotated only to more specific terms: 1679

Genes expressed here, continued:
- mfap4.1: (Larval:Protruding-mouth, RNA in situ) PMID:33806930; (Larval:Day 5, RNA in situ) PMID:33806930; 1 more
- mir206-1: (Larval:Day 4, RNA in situ) PMID:17676975; (Pharyngula:Prim-5, RNA in situ) PMID:17676975; 2 more
- mir2188: (Pharyngula:Prim-5, RNA in situ) PMID:22761789
- mir27b: (Pharyngula:Prim-5, RNA in situ) PMID:22207734
- mitfa (melanocyte inducing transcription factor a): (Pharyngula:Prim-25, RNA in situ) PMID:19527705; (Pharyngula:Prim-15, RNA in situ) PMID:30286071; 6 more
- mmp17b: (Pharyngula:Prim-5, RNA in situ) PMID:24098510
- mmp2: (Segmentation:14-19 somites, RNA in situ) PMID:28416284
- mmp9: (Segmentation:14-19 somites, RNA in situ) PMID:28416284
- mpeg1.1: (Larval:Day 5, RNA in situ) PMID:30405119; (Larval:Protruding-mouth, RNA in situ) PMID:24990885
- mpx: (Hatching:Long-pec, RNA in situ) PMID:17728346; (Pharyngula:Prim-15, RNA in situ) PMID:23220656; 1 more
- mrc1a: (Hatching:Long-pec, RNA in situ) PMID:29320626
- msmo1: (Adult, RT-PCR) PMID:32430393
- myb: (Pharyngula:Prim-25, RNA in situ) PMID:31467124; (Larval:Day 6, RNA in situ) PMID:17157041; 1 more
- mybpc1 (myosin binding protein C1): (Larval:Days 7-13, RT-PCR) PMID:27022191; (Larval:Day 4, RT-PCR) PMID:27022191; 1 more
- mybpc2a: (Larval:Days 7-13, RT-PCR) PMID:27022191; (Larval:Day 4, RT-PCR) PMID:27022191; 1 more
- mybpc2b: (Pharyngula:Prim-5, RT-PCR) PMID:27022191; (Larval:Days 7-13, RT-PCR) PMID:27022191; 1 more
- mybpc3: (Larval:Days 7-13, RT-PCR) PMID:27022191; (Larval:Day 4, RT-PCR) PMID:27022191; 1 more
- myf5: (Segmentation:20-25 somites, RT-PCR) PMID:26260685
- myh9a: (Segmentation:26+ somites, RNA in situ) PMID:23665442; (Hatching:Long-pec, RNA in situ) PMID:23665442
- myh9b: (Pharyngula:Prim-25, RNA in situ) PMID:23665442
- myha: (Pharyngula:Prim-5, RNA in situ) PMID:24523292; (Hatching:Pec-fin, RNA in situ) PMID:24523292; 1 more
- myhc4: (Pharyngula:Prim-5, RNA in situ) PMID:24523292; (Hatching:Pec-fin, RNA in situ) PMID:24523292; 1 more
- myhz1.1: (Pharyngula:Prim-5, RNA in situ) PMID:24523292
- myhz1.2: (Pharyngula:Prim-5, RNA in situ) PMID:24523292
- myhz1.3: (Pharyngula:Prim-5, RNA in situ) PMID:24523292; (Larval:Protruding-mouth, RNA in situ) PMID:24523292
- myhz2: (Larval:Protruding-mouth, RNA in situ) PMID:24523292; (Hatching:Pec-fin, RNA in situ) PMID:24523292; 1 more
- mymk: (Pharyngula:Prim-5, RNA in situ) PMID:25078621; (Segmentation:20-25 somites, RNA in situ) PMID:25078621
- myod1: (Segmentation:1-4 somites, RNA in situ) PMID:24897542; (Pharyngula:Prim-5, RNA in situ) PMID:24131633; 7 more
- myog: (Pharyngula:Prim-5, RNA in situ) PMID:21887258; (Pharyngula:Prim-5, RNA in situ) PMID:18789916
- ncor1: (Pharyngula:Prim-25, RNA in situ) PMID:18193022
- ndel1b: (Larval:Day 5, RNA in situ) PMID:17482883; (Hatching:Long-pec, RNA in situ) PMID:17482883; 2 more
- neurod1: (Pharyngula:Prim-25, RNA in situ) PMID:24004948; (Segmentation:5-9 somites, RNA in situ) PMID:23835295; 1 more
- neurog1: (Pharyngula:Prim-15, RNA in situ) PMID:24004948
- nkx2-9: (Pharyngula:Prim-5, RNA in situ) PMID:20610488
- nkx2.2a (NK2 homeobox 2a): (Segmentation:14-19 somites, RNA in situ) PMID:15582776; (Pharyngula:Prim-5, RNA in situ) PMID:20610488; 1 more
- nkx2.2b: (Segmentation:14-19 somites, RNA in situ) PMID:15582776; (Pharyngula:Prim-5, RNA in situ) PMID:20610488
- nkx3-1: (Segmentation:14-19 somites, RNA in situ) PMID:38683849; (Pharyngula:Prim-15, RNA in situ) PMID:38683849
- noc3l: (Larval:Protruding-mouth, RNA in situ) PMID:19097072
- nos1: (Pharyngula:Prim-25, RT-PCR) PMID:21849483
- nos2b: (Pharyngula:Prim-25, RT-PCR) PMID:21849483
- notch1a: (Pharyngula:Prim-15, RNA in situ) PMID:27780917
- notch1b: (Pharyngula:Prim-15, RNA in situ) PMID:27780917; (Pharyngula:Prim-5, RNA in situ) PMID:29168762
- notch2: (Pharyngula:Prim-15, RNA in situ) PMID:27780917
- notch3: (Pharyngula:Prim-15, RNA in situ) PMID:27780917
- nr0b1: (Pharyngula:Prim-25, RNA in situ) PMID:16840536; (Pharyngula:Prim-5, RNA in situ) PMID:16840536; 1 more
- nr2f2: (Pharyngula:Prim-5, RT-PCR) PMID:24699544; (Segmentation:5-9 somites, RNA in situ) PMID:22836912; 1 more
- nr2f5: (Segmentation:5-9 somites, RNA in situ) PMID:22836912; (Pharyngula:Prim-5, RNA in situ) PMID:22836912
- nr6a1b: (Segmentation:1-4 somites, RNA in situ) PMID:40610405
- nrp1a: (Pharyngula:Prim-5, RNA in situ) PMID:26681691
- ntn1a: (Pharyngula:Prim-5, RNA in situ) PMID:39166841
- ntn1b (netrin 1b): (Segmentation:1-4 somites, RNA in situ) PMID:23246591; (Pharyngula:Prim-5, RNA in situ) PMID:39166841
- ntn4: (Segmentation:26+ somites, RNA in situ) PMID:22179604
- ntn5: (Pharyngula:Prim-5, RNA in situ) PMID:39166841; (Pharyngula:Prim-15, RNA in situ) PMID:25476803
- nup88: (Pharyngula:Prim-15, RNA in situ) PMID:30543681; (Pharyngula:Prim-5, RNA in situ) PMID:30543681; 2 more
- nus1: (Pharyngula:Prim-5, RNA in situ) PMID:20813898
- ogt.1: (Pharyngula:Prim-5, RNA in situ) PMID:19383152
- olig1: (Larval:Protruding-mouth, RNA in situ) PMID:19425111
- olig2: (Segmentation:14-19 somites, RNA in situ) PMID:15582776
- oprd1a: (Gastrula:Bud, RNA in situ) PMID:23226419
- oprd1b: (Gastrula:Bud, RNA in situ) PMID:23226419
- oprm1: (Gastrula:Bud, RNA in situ) PMID:23226419
- or109-6: (Larval:Day 6, RNA in situ) PMID:36944644
- or30bt1: (Larval:Day 6, RNA in situ) PMID:36944644
- or30bt3: (Larval:Day 6, RNA in situ) PMID:36944644
- or30bu2: (Larval:Day 6, RNA in situ) PMID:36944644
- or30bv1: (Larval:Day 6, RNA in situ) PMID:36944644
- or41a3: (Larval:Day 6, RNA in situ) PMID:36944644
- or42c1: (Larval:Day 6, RNA in situ) PMID:36944644
- or42e1: (Larval:Day 6, RNA in situ) PMID:36944644
- or60a1: (Larval:Day 6, RNA in situ) PMID:36944644
- or62b3: (Larval:Day 6, RNA in situ) PMID:36944644
- or62c3: (Larval:Day 6, RNA in situ) PMID:36944644
- or62c4: (Larval:Day 6, RNA in situ) PMID:36944644
- or62c5: (Larval:Day 6, RNA in situ) PMID:36944644
- or64b2: (Larval:Day 6, RNA in situ) PMID:36944644
- or64c1: (Larval:Day 6, RNA in situ) PMID:36944644
- or6at1: (Larval:Day 6, RNA in situ) PMID:36944644
- or90b2: (Larval:Day 6, RNA in situ) PMID:36944644
- or90j1: (Larval:Day 6, RNA in situ) PMID:36944644
- or92a1 (odorant receptor, family 92, subfamily A, member 1): (Larval:Day 6, RNA in situ) PMID:36944644
- or93a10p: (Larval:Day 6, RNA in situ) PMID:36944644
- or93a2 (odorant receptor, family 93, subfamily A, member 2): (Larval:Day 6, RNA in situ) PMID:36944644
- or93a6: (Larval:Day 6, RNA in situ) PMID:36944644
- or93a7: (Larval:Day 6, RNA in situ) PMID:36944644
- orai1a (ORAI calcium release-activated calcium modulator 1a): (Larval:Day 5, RT-PCR) PMID:30889933
- orai1b: (Larval:Day 5, RT-PCR) PMID:30889933
- orai2: (Larval:Day 5, RT-PCR) PMID:30889933
- osr1: (Segmentation:14-19 somites, RNA in situ) PMID:18787069; (Pharyngula:Prim-5, RNA in situ) PMID:18787069
- pacsin1b: (Larval:Protruding-mouth, RNA in situ) PMID:23203810
- pax3a: (Pharyngula:Prim-5, RNA in situ) PMID:25725067; (Pharyngula:Prim-5, RNA in situ) PMID:18417109
- pax3b: (Segmentation:14-19 somites, RNA in situ) PMID:23760954; (Pharyngula:Prim-5, RNA in situ) PMID:18417109
- pax7a: (Pharyngula:Prim-5, RNA in situ) PMID:25725067; (Hatching:Long-pec, immunohistochemistry) PMID:17554685
- pax7b: (Larval:Day 6, RNA in situ) PMID:18417109
- pax8: (Pharyngula:Prim-5, RNA in situ) PMID:18761336
- pcdh10b: (Pharyngula:Prim-5, RNA in situ) PMID:29604249
- pcdh15a: (Larval:Day 4, RNA in situ) PMID:28219986
- pcdh18b: (Segmentation:5-9 somites, RNA in situ) PMID:18415941
- pde1a (phosphodiesterase 1A, calmodulin-dependent): (Adult, RT-PCR) PMID:24700876
- pfn1: (Hatching:Long-pec, RNA in situ) PMID:30165106; (Larval:Day 4, RNA in situ) PMID:30165106; 1 more
- pikfyve: (Larval:Protruding-mouth, RNA in situ) PMID:18558518; (Larval:Day 5, RNA in situ) PMID:18558518
- pin1: (Pharyngula:Prim-5, RNA in situ) PMID:28426725; (Hatching:Long-pec, western) PMID:28426725; 2 more
- pkd1a: (Pharyngula:Prim-15, RNA in situ) PMID:24767999
- pknox1.1: (Pharyngula:Prim-5, RNA in situ) PMID:14711874; (Hatching:Long-pec, RNA in situ) PMID:14711874
- plagx: (Pharyngula:Prim-5, RNA in situ) PMID:16378757
- plekhh1: (Segmentation:20-25 somites, RNA in situ) PMID:17065323
- plxnb2a.1: (Pharyngula:Prim-5, RNA in situ) PMID:20737504
- pmela (premelanosome protein a): (Pharyngula:Prim-5, RNA in situ) PMID:21909283; (Pharyngula:Prim-25, RNA in situ) PMID:21909283
- pnp4a: (Larval:Days 21-29, RNA in situ) PMID:19956727; (Pharyngula:Prim-5, RNA in situ) PMID:30286071; 1 more
- prok2: (Larval:Protruding-mouth, RT-PCR) PMID:29545372
- prokr1a: (Larval:Protruding-mouth, RT-PCR) PMID:29545372
- prokr1b: (Larval:Protruding-mouth, RT-PCR) PMID:29545372
- prss56 (serine protease 56): (Adult, RT-PCR) PMID:35285860
- psenen: (Pharyngula:Prim-5, RNA in situ) PMID:16464238
- ptch1: (Pharyngula:Prim-5, RNA in situ) PMID:24131633; (Segmentation:5-9 somites, RNA in situ) PMID:24131633
- ptch2 (patched 2): (Pharyngula:Prim-5, RNA in situ) PMID:18948415
- ptger2a (prostaglandin E receptor 2a (subtype EP2)): (Pharyngula:Prim-5, RNA in situ) PMID:34549801
- pth1r: (Hatching:Long-pec, RNA in situ) PMID:23559631
- pthlha: (Pharyngula:Prim-5, RNA in situ) PMID:23559631
- ptp4a2b: (Pharyngula:Prim-5, RNA in situ) PMID:23641863
- pvalb8 (parvalbumin 8): (Pharyngula:Prim-5, RNA in situ) PMID:18978947
- rab5aa: (Pharyngula:Prim-5, RNA in situ) PMID:25478908
- ran: (Pharyngula:Prim-5, RNA in situ) PMID:26864484
- rcl1: (Pharyngula:Prim-5, RNA in situ) PMID:34019640
- reck: (Pharyngula:Prim-5, RNA in situ) PMID:24098510
- reep1: (Hatching:Long-pec, RNA in situ) PMID:36834939; (Larval:Protruding-mouth, RNA in situ) PMID:36834939; 2 more
- rigi: (Pharyngula:Prim-5, RNA in situ) PMID:35589132; (Hatching:Long-pec, RNA in situ) PMID:35589132; 1 more
- rltgr: (Adult, RT-PCR) PMID:20566865
- rnasel1 (ribonuclease like 1): (Pharyngula:Prim-5, RNA in situ) PMID:18852033; (Hatching:Long-pec, RNA in situ) PMID:18852033
- rnasel2: (Pharyngula:Prim-5, RNA in situ) PMID:25980932
- rp2: (Larval:Protruding-mouth, RNA in situ) PMID:26134862
- rspo1: (Pharyngula:Prim-5, RNA in situ) PMID:22007135; (Pharyngula:Prim-25, RNA in situ) PMID:28087636; 2 more
- rtn4b (reticulon 4b): (Segmentation:14-19 somites, RNA in situ) PMID:24755266
- runx1: (Pharyngula:Prim-25, RNA in situ) PMID:31467124; (Pharyngula:Prim-25, RT-PCR) PMID:31110287; 3 more
- ryr1a: (Adult, RT-PCR) PMID:17596281
- ryr1b: (Adult, RT-PCR) PMID:17596281
- sap30l: (Hatching:Long-pec, RNA in situ) PMID:22821512; (Pharyngula:Prim-25, RNA in situ) PMID:22821512; 2 more
- scube2: (Gastrula:Bud, RNA in situ) PMID:15660164; (Segmentation:5-9 somites, RNA in situ) PMID:15660164
- scxa: (Larval:Days 14-20, RT-PCR) PMID:35278627
- scxb: (Larval:Days 14-20, RT-PCR) PMID:35278627
- sec13: (Larval:Protruding-mouth, RNA in situ) PMID:22609279
- sec61a1a: (Segmentation:26+ somites, RNA in situ) PMID:21945073
- sele: (Hatching:Long-pec, RNA in situ) PMID:26473817; (Larval:Protruding-mouth, RNA in situ) PMID:26473817; 1 more
- selenon: (Pharyngula:Prim-5, RNA in situ) PMID:18713863
- selp: (Pharyngula:Prim-5, RNA in situ) PMID:21151460; (Larval:Protruding-mouth, RNA in situ) PMID:21151460; 1 more
- selplg: (Larval:Protruding-mouth, RNA in situ) PMID:21755364; (Pharyngula:Prim-5, RNA in situ) PMID:21755364; 1 more
- sf3b1: (Segmentation:20-25 somites, RNA in situ) PMID:22562198; (Pharyngula:Prim-5, RNA in situ) PMID:22562198
- sgms2b: (Pharyngula:Prim-5, RNA in situ) PMID:41143154
- six1b: (Segmentation:14-19 somites, RNA in situ) PMID:18789916; (Segmentation:20-25 somites, RNA in situ) PMID:18789916; 2 more
- slbp: (Pharyngula:Prim-5, RNA in situ) PMID:30695021
- slc2a1b: (Larval:Protruding-mouth, RNA in situ) PMID:19458281
- slc2a6: (Larval:Protruding-mouth, RNA in situ) PMID:19458281
- smad7 (SMAD family member 7): (Segmentation:10-13 somites, RNA in situ) PMID:12112463
- smn1 (survival of motor neuron 1, telomeric): (Larval:Days 21-29, RT-PCR) PMID:34302176; (Juvenile:Days 30-44, RT-PCR) PMID:34302176
- smo: (Pharyngula:Prim-5, RNA in situ) PMID:18815277
- snai1b: (Segmentation:14-19 somites, RNA in situ) PMID:10357894; (Pharyngula:Prim-5, RNA in situ) PMID:10357894
- sox10: (Pharyngula:Prim-5, RNA in situ) PMID:15689370; (Segmentation:10-13 somites, RNA in situ) PMID:27488927; 9 more
- sox4b: (Segmentation:5-9 somites, immunohistochemistry) PMID:23835295; (Pharyngula:Prim-5, RNA in situ) PMID:16055112; 4 more
- sox7: (Larval:Protruding-mouth, RNA in situ) PMID:25834021
- sox9a (SRY-box transcription factor 9a): (Pharyngula:Prim-5, RNA in situ) PMID:21264220
- sox9b: (Segmentation:20-25 somites, RNA in situ) PMID:19834066; (Pharyngula:Prim-5, RNA in situ) PMID:19834066
- spast: (Larval:Protruding-mouth, RNA in situ) PMID:39334479; (Pharyngula:Prim-5, RNA in situ) PMID:39334479; 1 more
- spg11: (Larval:Protruding-mouth, RNA in situ) PMID:30165106; (Hatching:Long-pec, RNA in situ) PMID:30165106; 1 more
- spi1b: (Larval:Day 5, RNA in situ) PMID:33806930; (Segmentation:26+ somites, RNA in situ) PMID:23220656; 1 more
- stab1: (Hatching:Long-pec, RNA in situ) PMID:29320626
- stab2: (Pharyngula:Prim-15, RNA in situ) PMID:29320626; (Hatching:Long-pec, RNA in situ) PMID:29320626
- stag1a (STAG1 cohesin complex component a): (Pharyngula:Prim-5, RNA in situ) PMID:33365313
- stag1b: (Pharyngula:Prim-5, RNA in situ) PMID:33365313
- stag2a: (Pharyngula:Prim-5, RNA in situ) PMID:33365313
- stag2b: (Pharyngula:Prim-5, RNA in situ) PMID:33365313
- stat3: (Adult, western) PMID:31952464
- stim1a: (Larval:Day 5, RT-PCR) PMID:30889933
- stim1b: (Larval:Day 5, RT-PCR) PMID:30889933
- stim2a: (Larval:Day 5, RT-PCR) PMID:30889933
- stim2b: (Larval:Day 5, RT-PCR) PMID:30889933
- stk11: (Pharyngula:Prim-5, RNA in situ) PMID:20925120
- stra6: (Segmentation:10-13 somites, RNA in situ) PMID:18316031; (Pharyngula:Prim-5, RNA in situ) PMID:18316031
- svep1: (Larval:Protruding-mouth, RNA in situ) PMID:28179432; (Hatching:Long-pec, RNA in situ) PMID:28179432
- synpo2la: (Larval:Protruding-mouth, RNA in situ) PMID:20215401
- tars2: (Larval:Protruding-mouth, RNA in situ) PMID:37454282
- tbx15: (Segmentation:14-19 somites, RNA in situ) PMID:12175500; (Pharyngula:Prim-5, RNA in situ) PMID:12175500
- tbx20: (Pharyngula:Prim-5, RNA in situ) PMID:24131633; (Pharyngula:Prim-5, RNA in situ) PMID:28785085
- tbx6: (Pharyngula:Prim-5, RNA in situ) PMID:25725067
- tbxta: (Pharyngula:Prim-5, RNA in situ) PMID:30467143; (Segmentation:20-25 somites, RNA in situ) PMID:17950269
- tcf15: (Segmentation:5-9 somites, RNA in situ) PMID:35820658
- tfec: (Hatching:Long-pec, RNA in situ) PMID:30286071; (Pharyngula:Prim-15, RNA in situ) PMID:30286071; 4 more
- thbs4b: (Larval:Protruding-mouth, immunohistochemistry) PMID:35325113; (Larval:Days 14-20, RT-PCR) PMID:35278627
- tia1: (Larval:Protruding-mouth, RNA in situ) PMID:30165106; (Hatching:Long-pec, RNA in situ) PMID:30165106; 1 more
- timp2a: (Hatching:Long-pec, RNA in situ) PMID:12736828
- tm4sf5: (Pharyngula:Prim-5, RNA in situ) PMID:24897542; (Larval:Day 4, RNA in situ) PMID:24897542
- tnmd: (Larval:Days 14-20, RT-PCR) PMID:35278627
- tp53: (Hatching:Long-pec, RT-PCR) PMID:31064769
- trip4 (thyroid hormone receptor interactor 4): (Pharyngula:Prim-5, RNA in situ) PMID:26924529; (Hatching:Long-pec, RNA in situ) PMID:26924529
- trnt1: (Larval:Day 5, RNA in situ) PMID:26494905
- trpm7: (Hatching:Long-pec, RNA in situ) PMID:21832193
- tshz3b: (Segmentation:1-4 somites, RNA in situ) PMID:21714061
- twist1a: (Larval:Protruding-mouth, RT-PCR) PMID:27245171; (Pharyngula:Prim-5, RT-PCR) PMID:27245171; 1 more
- twist1b: (Larval:Protruding-mouth, RT-PCR) PMID:27245171; (Hatching:Long-pec, RT-PCR) PMID:27245171; 1 more
- twist2: (Pharyngula:Prim-5, RT-PCR) PMID:27245171; (Larval:Protruding-mouth, RT-PCR) PMID:27245171; 1 more
- tyr: (Pharyngula:Prim-25, RNA in situ) PMID:21909283; (Pharyngula:Prim-5, RNA in situ) PMID:21909283
- tyrp1b: (Pharyngula:Prim-25, RNA in situ) PMID:21909283; (Pharyngula:Prim-5, RNA in situ) PMID:21909283
- ubqln4: (Hatching:Long-pec, RNA in situ) PMID:30165106
- unc119a2: (Hatching:Long-pec, RNA in situ) PMID:27079236; (Pharyngula:Prim-5, RNA in situ) PMID:27079236
- unc119b: (Hatching:Long-pec, RNA in situ) PMID:27079236; (Pharyngula:Prim-5, RNA in situ) PMID:27079236; 1 more
- unc5a (unc-5 netrin receptor A): (Pharyngula:Prim-5, RNA in situ) PMID:23806443
- unc5b: (Segmentation:10-13 somites, RNA in situ) PMID:17708418
- urp1: (Pharyngula:Prim-5, RNA in situ) PMID:36862758; (Adult, RT-PCR) PMID:36862758
- urp2: (Adult, RT-PCR) PMID:36862758
- uxt: (Pharyngula:Prim-5, RNA in situ) PMID:25617435; (Hatching:Long-pec, RNA in situ) PMID:25617435; 1 more
- vap: (Hatching:Long-pec, RNA in situ) PMID:22510405
- vash1: (Pharyngula:Prim-15, RNA in situ) PMID:33547133; (Pharyngula:Prim-5, RNA in situ) PMID:33547133
- vcam1b: (Hatching:Long-pec, RNA in situ) PMID:25745057
- vcp: (Hatching:Long-pec, RNA in situ) PMID:30165106; (Larval:Protruding-mouth, RNA in situ) PMID:30165106; 1 more
- vegfaa (vascular endothelial growth factor Aa): (Larval:Day 5, RT-PCR) PMID:26483474
- vegfba: (Larval:Day 5, RT-PCR) PMID:26483474
- vegfc (vascular endothelial growth factor c): (Hatching:Long-pec, RNA in situ) PMID:24903752
- vegfd: (Pharyngula:Prim-5, RNA in situ) PMID:24269955
- vgll2b: (Segmentation:20-25 somites, RNA in situ) PMID:17916448
- wdr37: (Segmentation:20-25 somites, RNA in situ) PMID:31327510
- wnt11: (Pharyngula:Prim-15, RNA in situ) PMID:31488837; (Hatching:Long-pec, RNA in situ) PMID:31488837
- xbp1: (Hatching:Long-pec, RNA in situ) PMID:26821951
- yy1a (YY1 transcription factor a): (Hatching:Long-pec, RNA in situ) PMID:26924789
- zfp36l2: (Pharyngula:Prim-5, RNA in situ) PMID:38321215
- zfpm1 (zinc finger protein, FOG family member 1): (Pharyngula:Prim-5, RNA in situ) PMID:30611731
- zmynd11 (zinc finger, MYND-type containing 11): (Segmentation:10-13 somites, RNA in situ) PMID:16456708
- znf644a: (Hatching:Long-pec, RNA in situ) PMID:27546533
- znf644b: (Hatching:Long-pec, RNA in situ) PMID:27546533
